Organism: Danio rerio
Source: FishEnrichr library GO Biological Process 2018
Set type: genes annotated to a Gene Ontology biological process

Genes (13):
- eif6 (eukaryotic translation initiation factor 6)
- fbxw8 (F-box and WD repeat domain containing 8)
- ftsj3 (FtsJ RNA 2'-O-methyltransferase 3)
- las1l (LAS1 like ribosome biogenesis factor)
- mak16 (MAK16 homolog (S. cerevisiae))
- mphosph6 (M-phase phosphoprotein 6)
- mtrex (Mtr4 exosome RNA helicase)
- nsa2 (NSA2 ribosome biogenesis homolog (S. cerevisiae))
- pes1 (pescadillo ribosomal biogenesis factor 1)
- rpf1 (ribosome production factor 1 homolog)
- rrp15 (ribosomal RNA processing 15 homolog)
- wdr12 (WD repeat domain 12)
- wdr37 (WD repeat domain 37)

Gene list: maturation of 5.8S rRNA (GO:0000460)
